Organism: Rattus norvegicus
Source: Rat Genome Database disease ontology annotations
Evidence codes: ISO sequence orthology

Genes annotated directly (3):
- Gstk1 (glutathione S-transferase kappa 1): ISO PMID:27613512
- Gstm1 (glutathione S-transferase mu 1): ISO PMID:27613512
- Gstt1 (glutathione S-transferase theta 1): ISO PMID:27613512

Disease: plaque psoriasis
This is is the most common presentation of psoriasis. It presents as small to large, well demarcated, red, scaly and thickened areas of skin. It most likely to affect elbows, knees, and lower back but may arise on any part of the body.
Identifier: DOID:9000231
Synonyms: psoriasis vulgaris
Parent terms: is a psoriasis
